Infantile Hypotonia with Psychomotor Retardation and Characteristic Facies 2
Homo sapiens, Rat Genome Database disease ontology annotations

A severe autosomal recessive neurodevelopmental disorder with onset at birth or in early infancy.

Identifier: DOID:9000999
Synonyms: HYPOTONIA-SPEECH IMPAIRMENT-SEVERE COGNITIVE DELAY SYNDROME; IHPRF2; UNC80-related condition; UNC80-related disorder
Parent terms: is a Infantile Hypotonia with Psychomotor Retardation and Characteristic Facies
Evidence codes: IAGP association of genotype and phenotype

Genes annotated directly (1):
- UNC80 (unc-80 subunit of NALCN channel complex): IAGP from ClinVar; IAGP from OMIM; IAGP from ClinVar PMID:16199547; 10 more
